# Langerhans cell, Lymph node

Organism: Homo sapiens
Source: CellMarker 2.0
Tissue: Lymph node
Condition: normal

Marker genes (2):
- CD207 (CD207 molecule): experiment (PMID 31345789)
- CD1A (CD1a molecule): experiment (PMID 31345789)

Cell Ontology: CL:0000453
Papers: Epigenomics and Single-cell Sequencing Define a Developmental Hierarchy in Langerhans Cell Histiocytosis. Cancer discovery 2019 (PMID 31345789)
